# SIN3A_A549_hg19_1 (part 2 of 3)

Organism: Homo sapiens
Source: Harmonizome dataset ENCODE Transcription Factor Binding Site Profiles
Set type: transcription factor binding site profile
Association: gene-transcription factor binding site profile associations by binding of transcription factor near transcription start site of gene in cell line
Measurement: transcription factor DNA-binding by ChIP-seq

Genes, continued:
HERPUD2 HES1 HES3 HES7 HEXA HEXA-AS1 HEXB HEXD HEXIM1 HEXIM2 HGS HIBADH HIBCH HIC1 HIF1A HIF1AN HIGD2A HIGD2B HILPDA HINFP HINT1 HINT2 HINT3 HIP1R HIPK1
HIPK2 HIPK3 HIRA HIRIP3 HIVEP1 HIVEP2 HJURP HLTF HM13 HMBOX1 HMG20A HMG20B HMGA1 HMGA2 HMGB1 HMGB2 HMGCR HMGCS1 HMGN2 HMGN4 HMGXB3 HMMR HMOX1 HMOX2 HNF1A
HNF1B HNRNPA0 HNRNPA1 HNRNPA1L2 HNRNPA1P10 HNRNPA2B1 HNRNPA3 HNRNPAB HNRNPC HNRNPD HNRNPDL HNRNPF HNRNPH1 HNRNPH2 HNRNPH3 HNRNPK HNRNPL HNRNPLL HNRNPU HNRNPUL1 HNRNPUL2 HNRNPUL2-BSCL2 HOMER1 HOOK3 HOTAIRM1
HOXA1 HOXB2 HOXB5 HOXB6 HOXB7 HOXB8 HOXB9 HOXC11 HOXC13 HOXC4 HOXC5 HOXC6 HOXC9 HOXD8 HP1BP3 HPCA HPCAL1 HPD HPGD HPS1 HPS3 HPS5 HPS6 HRH1 HRH3
HROB HS1BP3 HS2ST1 HSD11B1L HSD17B11 HSD17B12 HSD17B14 HSD3B7 HSDL1 HSDL2 HSF1 HSF2BP HSP90AA1 HSP90AB1 HSP90B1 HSPA12A HSPA14 HSPA1L HSPA2 HSPA4 HSPA4L HSPA5 HSPA6 HSPA8 HSPA9
HSPB1 HSPB6 HSPB9 HSPBAP1 HSPBP1 HSPD1 HSPE1 HSPE1-MOB4 HSPH1 HTR5A HTR7P1 HTRA2 HUS1 HYAL2 HYAL3 HYCC1 HYCC2 HYKK HYOU1 HYPK IAH1 IARS1 IARS2 IBA57 ICE1
ICE2 ID1 ID2 IDE IDH1 IDH2 IDH3B IDI1 IER2 IER3 IER5 IER5L IFI27L1 IFNGR1 IFRD2 IFT140 IFT172 IFT20 IFT22 IFT38 IFT46 IFT54 IFT56 IFT57 IFT70A
IFT70B IFT74 IFT80 IFT81 IFTAP IGBP1 IGDCC4 IGF1R IGF2BP1 IGF2BP3 IGFBP4 IGFBP6 IGFLR1 IGHMBP2 IK IKBIP IKBKB IKBKG IKZF5 IL11 IL11RA IL13RA1 IL18 IL1RAP IL4I1
IL4R IL6ST ILF2 ILF3 ILK ILKAP IMMT IMP3 IMP4 IMPDH2 INA INAFM1 INAVA INCA1 INCENP INF2 ING1 ING2 ING4 ING5 INIP INKA2 INO80 INO80B INO80B-WBP1
INO80C INO80D INO80E INPP1 INPP5B INPP5K INSIG1 INSL4 INSM2 INSR INTS1 INTS10 INTS12 INTS13 INTS14 INTS15 INTS2 INTS3 INTS4 INTS5 INTS6 INTS7 INTS8 INTS9 INTU
INVS IPMK IPO11 IPO13 IPO4 IPO7 IPO9 IPPK IQCH IQCK IQGAP1 IQGAP3 IQSEC3 IQUB IRAG1-AS1 IRAK1BP1 IRAK2 IRAK4 IREB2 IRF1 IRF2BP1 IRF2BP2 IRF2BPL IRF3 IRF7
IRF9 IRGQ IRS2 IRX5 ISCA1 ISCU ISG20 ISG20L2 ISL2 ISOC2 IST1 ISY1 ISY1-RAB43 ITCH ITFG2 ITGA2 ITGA3 ITGAV ITGB1 ITGB1BP1 ITGB3BP ITGB5 ITGB8 ITPA ITPKC
ITPR1 ITPR2 ITPRID2 ITPRIPL2 ITSN2 IVNS1ABP IWS1 IZUMO4 JADE1 JADE2 JAG1 JAGN1 JAK2 JKAMP JMJD1C JMJD4 JMJD6 JMJD8 JMY JOSD2 JPT1 JPX JRK JTB JUN
JUNB JUND JUP KANK2 KANSL2 KANSL3 KARS1 KAT2A KAT2B KAT5 KAT6A KAT6B KAT7 KAT8 KATNA1 KATNBL1 KATNIP KAZALD1 KBTBD2 KBTBD3 KBTBD4 KCMF1 KCNAB2 KCNB1 KCNC3
KCNG3 KCNH1 KCNH4 KCNK12 KCNN4 KCTD10 KCTD11 KCTD13 KCTD15 KCTD18 KCTD2 KCTD21 KCTD5 KCTD7 KCTD9 KDELR1 KDM1A KDM2A KDM2B KDM3A KDM3B KDM4C KDM5A KDM5B KDM5C
KDM6A KDM6B KDM7A KDM8 KDSR KEAP1 KGD4 KHDC4 KHK KIAA0232 KIAA0319L KIAA0513 KIAA0586 KIAA0753 KIAA0825 KIAA1143 KIAA1191 KIAA1958 KICS2 KIDINS220 KIF11 KIF14 KIF15 KIF16B KIF18A
KIF18B KIF1B KIF1C KIF20A KIF20B KIF21A KIF22 KIF23 KIF24 KIF27 KIF2A KIF2C KIF3B KIF4A KIF5B KIF9 KIFBP KIFC2 KIFC3 KIN KIZ KLC1 KLC2 KLC4 KLF10
KLF12 KLF13 KLF16 KLF5 KLF6 KLF7 KLF9 KLHDC10 KLHDC2 KLHDC4 KLHL10 KLHL11 KLHL12 KLHL15 KLHL17 KLHL18 KLHL20 KLHL21 KLHL24 KLHL27 KLHL28 KLHL42 KLHL7 KLHL8 KLHL9
KLLN KLRC3 KMT2A KMT2C KMT2D KMT2E KMT5A KMT5B KMT5C KNL1 KNOP1 KNTC1 KPNA1 KPNA2 KPNA3 KPNA4 KPNA5 KPNA6 KPNB1 KPTN KRABD5 KRAS KRCC1 KRIT1 KRR1
KRT18 KRT4 KRT7 KRT8 KRT80 KRTCAP2 KTI12 KTN1 KTN1-AS1 KXD1 KYAT1 KYNU L1CAM L2HGDH L3HYPDH LACTB LACTB2 LAGE3 LAMA5 LAMB1 LAMB2 LAMC1 LAMP1 LAMTOR1 LAMTOR2
LAMTOR3 LAMTOR4 LAMTOR5 LANCL2 LAP3 LAPTM4A LAPTM4B LARP4 LARP7 LARS1 LARS2 LAS1L LASP1 LATS2 LBH LBR LBX2 LCLAT1 LCMT1 LCMT2 LCN8 LCOR LDAF1 LDAH LDB1
LDHA LDHB LDLR LEKR1 LEMD3 LENG1 LENG8 LENG9 LEO1 LEPR LEPROT LEPROTL1 LETM2 LETMD1 LGALS1 LGALS3 LGALS8-AS1 LGR4 LGR6 LHFPL2 LHX1 LIAT1 LIG1 LIG3 LIG4
LIMA1 LIMD1 LIMS1 LIN37 LIN52 LIN54 LIN7B LIN7C LIN9 LINC00111 LINC00115 LINC00173 LINC00235 LINC00240 LINC00273 LINC00313 LINC00324 LINC00339 LINC00467 LINC00471 LINC00472 LINC00473 LINC00475 LINC00482 LINC00862
LINC01011 LINC01465 LINC01547 LINC01816 LINC02875 LINC03042 LINGO1 LINS1 LIPT1 LIPT2 LLGL2 LLPH LMAN2 LMBR1 LMBR1L LMBRD2 LMCD1 LMF2 LMLN LMNA LMNB1 LMNTD2 LMTK2 LMTK3 LMX1B
LNP1 LNPEP LNPK LOC100093631 LOC100128164 LOC100128531 LOC100129361 LOC100130093 LOC100130417 LOC100130451 LOC100130691 LOC100130950 LOC100130987 LOC100131564 LOC100131691 LOC100132352 LOC100132356 LOC100133091 LOC100133315 LOC100268168 LOC100270746 LOC100272217 LOC100287015 LOC100287036 LOC100287042
LOC100287944 LOC100288181 LOC100288842 LOC100288846 LOC100288911 LOC100289230 LOC100289361 LOC100289511 LOC100289561 LOC100294362 LOC100379224 LOC100505549 LOC100505622 LOC100505666 LOC100506023 LOC100506083 LOC100506207 LOC100506368 LOC100506469 LOC100506713 LOC100506746 LOC100506804 LOC100507053 LOC100507217 LOC100507250
LOC100507373 LOC100507501 LOC100507564 LOC100630918 LOC100630923 LOC143666 LOC145783 LOC148413 LOC150776 LOC153684 LOC154761 LOC155060 LOC220729 LOC256880 LOC283335 LOC283922 LOC284023 LOC284080 LOC284412 LOC285074 LOC286059 LOC286190 LOC344967 LOC388242 LOC389247
LOC399815 LOC401052 LOC439994 LOC440028 LOC440434 LOC440600 LOC440700 LOC554206 LOC613038 LOC642361 LOC642846 LOC643339 LOC643770 LOC644656 LOC644961 LOC645513 LOC646626 LOC646762 LOC646862 LOC646903 LOC648987 LOC652276 LOC653486 LOC654342 LOC728323
LOC728613 LOC728730 LOC728743 LOC728752 LOC729970 LOC730102 LOC81691 LOC91450 LOC93622 LOH12CR2 LONP1 LONP2 LOXL2 LPCAT3 LPCAT4 LPIN1 LPXN LRATD2 LRBA LRCH3 LRCH4 LRFN3 LRFN4 LRIF1 LRIG2
LRP1 LRP10 LRP12 LRP3 LRP6 LRP8 LRPPRC LRR1 LRRC1 LRRC14 LRRC20 LRRC23 LRRC24 LRRC27 LRRC28 LRRC37A3 LRRC40 LRRC41 LRRC45 LRRC46 LRRC47 LRRC49 LRRC57 LRRC58 LRRC59
LRRC8A LRRC8D LRRFIP2 LRRK1 LRRK2 LRSAM1 LRTOMT LSG1 LSM1 LSM10 LSM12 LSM14A LSM14B LSM3 LSM5 LSM7 LSS LTA4H LTAP1 LTBP1 LTBR LTO1 LTV1 LUC7L LUC7L2
LUC7L3 LURAP1L LXN LYAR LYNX1 LYPLA2 LYPLAL1 LYRM1 LYRM4 LYRM7 LYSMD1 LYSMD3 LYST LZIC LZTFL1 LZTS2 M6PR MACF1 MACIR MACO1 MACROD1 MAD1L1 MAD2L1 MADD MAF
MAF1 MAFA MAFG MAFG-AS1 MAFK MAGEF1 MAGI3 MAGOH MAGOHB MAIP1 MAK16 MALAT1 MALL MALSU1 MALT1 MAMDC4 MAML1 MAML3 MAMSTR MAN1B1 MAN2A1 MAN2A2 MAN2C1 MANBAL MAP10
MAP1B MAP1LC3B MAP1LC3C MAP2K1 MAP2K2 MAP2K3 MAP2K5 MAP2K7 MAP3K1 MAP3K10 MAP3K11 MAP3K12 MAP3K14 MAP3K20 MAP3K21 MAP3K3 MAP3K5 MAP3K7 MAP3K8 MAP3K9 MAP4 MAP4K1 MAP4K3 MAP4K5 MAPDA
MAPK12 MAPK1IP1L MAPK6 MAPK7 MAPK8IP2 MAPK8IP3 MAPK9 MAPKAP1 MAPKAPK5 MAPKAPK5-AS1 MAPKBP1 MAPRE3 MAPT MARCHF3 MARCHF4 MARCHF5 MARCHF6 MARCHF7 MARCHF8 MARCKS MARCKSL1 MARF1 MARK2 MARS1 MARS2
MARVELD1 MASTL MAT2A MATCAP1 MATCAP2 MATR3 MAU2 MAVS MAX MAZ MB21D2 MBD3 MBD5 MBD6 MBIP MBLAC1 MBLAC2 MBNL1 MBOAT2 MBOAT7 MBTD1 MBTPS1 MBTPS2 MC1R MCAT
MCCC1 MCEE MCFD2 MCIDAS MCL1 MCM10 MCM2 MCM3 MCM3AP MCM3AP-AS1 MCM4 MCM5 MCM6 MCM7 MCM8 MCMBP MCOLN1 MCPH1 MCRIP1 MCRS1 MCTS1 MDC1 MDGA1 MDH1 MDH1B
MDH2 MDM2 MDM4 MDN1 MDP1 ME3 MED1 MED10 MED11 MED13 MED13L MED15 MED16 MED18 MED19 MED20 MED22 MED23 MED24 MED25 MED27 MED28 MED29 MED31 MED8
MED9 MEF2A MEF2D MEGF8 MEGF9 MEIG1 MEIOB MEIOC MEIS1 MEIS2 MELK MEMO1 MEN1 MEPCE MESD MESP1 MET METAP1D METAP2 METTL1 METTL13 METTL15 METTL16 METTL17 METTL18
METTL21A METTL23 METTL25 METTL25B METTL26 METTL27 METTL2A METTL2B METTL3 METTL4 METTL5 METTL6 METTL8 METTL9 MFAP1 MFAP3 MFGE8 MFN1 MFSD1 MFSD11 MFSD8 MGAT1 MGAT2 MGAT5B MGC72080
MGME1 MGRN1 MGST1 MGST3 MIA2 MIB2 MICAL2 MICALL2 MICOS10 MICOS10-NBL1 MICOS13 MICU1 MIDEAS MIDN MIEF2 MIEN1 MIER1 MIF MIF4GD MIGA1 MIGA2 MIMS1 MINDY2 MINDY3 MINDY4
MINK1 MINPP1 MIPEP MIR1181 MIR1204 MIR1229 MIR1253 MIR1281 MIR1292 MIR132 MIR141 MIR1469 MIR150 MIR152 MIR153-1 MIR1538 MIR1539 MIR181A2HG MIR1908 MIR191 MIR1915 MIR1915HG MIR193B MIR200C MIR21
MIR2110 MIR212 MIR22 MIR22HG MIR23B MIR2861 MIR30A MIR3124 MIR3143 MIR3153 MIR3175 MIR3178 MIR3180-1 MIR3180-2 MIR3180-5 MIR3184 MIR3188 MIR3189 MIR3190 MIR3191 MIR3193 MIR3199-1 MIR3199-2 MIR31HG MIR320A
MIR33B MIR3615 MIR3648-1 MIR3651 MIR3652 MIR3654 MIR3655 MIR3656 MIR365A MIR3661 MIR3678 MIR3687-1 MIR3908 MIR3912 MIR3913-1 MIR3913-2 MIR3918 MIR3928 MIR3939 MIR3944 MIR3960 MIR423 MIR425 MIR4258 MIR4276
MIR4323 MIR4426 MIR4434 MIR4453 MIR4453HG MIR4466 MIR4469 MIR4470 MIR4472-2 MIR4479 MIR4482 MIR4489 MIR4492 MIR449C MIR4505 MIR4515 MIR4519 MIR4521 MIR4522 MIR4523 MIR4530 MIR4531 MIR4638 MIR4651 MIR4664
MIR4665 MIR4669 MIR4674 MIR4678 MIR4683 MIR4687 MIR4690 MIR4707 MIR4727 MIR4733 MIR4734 MIR4738 MIR4740 MIR4749 MIR4754 MIR4756 MIR4757 MIR4763 MIR4781 MIR4784 MIR4785 MIR484 MIR554 MIR589 MIR611
MIR614 MIR615 MIR632 MIR636 MIR638 MIR639 MIR641 MIR659 MIR661 MIR663A MIR663B MIR7-3 MIR7-3HG MIR760 MIR762 MIR92B MIR933 MIR935 MIRLET7B MIRLET7BHG MIRLET7I MIS12 MIS18BP1 MISP MITD1
MITF MIX23 MKI67 MKKS MKLN1 MKRN1 MKRN2 MKS1 MLEC MLF2 MLH1 MLKL MLLT10 MLLT11 MLLT3 MLLT6 MLPH MLST8 MLX MLXIP MMAB MMADHC MMD MMGT1 MMP24
MMS19 MMS22L MMUT MNAT1 MND1 MNS1 MNT MNX1 MOB1A MOB2 MOB3A MOB4 MOCS3 MOGS MOK MON1A MON1B MON2 MORC4 MORF4L1 MORF4L2 MORN1 MORN2 MORN4 MORN5
MOSPD2 MOSPD3 MPC2 MPDU1 MPG MPHOSPH10 MPI MPLKIP MPND MPP3 MPPE1 MPRIP MPV17 MPZL1 MRC2 MRE11 MRFAP1 MRGBP MRI1 MRM1 MRM2 MRM3 MRNIP MROH6 MROH8
MRPL1 MRPL10 MRPL11 MRPL12 MRPL13 MRPL15 MRPL16 MRPL17 MRPL18 MRPL19 MRPL2 MRPL20 MRPL21 MRPL22 MRPL23 MRPL24 MRPL27 MRPL3 MRPL30 MRPL32 MRPL33 MRPL34 MRPL35 MRPL36 MRPL38
MRPL39 MRPL4 MRPL40 MRPL41 MRPL42 MRPL43 MRPL44 MRPL45 MRPL45P2 MRPL46 MRPL47 MRPL48 MRPL49 MRPL51 MRPL53 MRPL54 MRPL55 MRPL57 MRPL58 MRPS11 MRPS12 MRPS14 MRPS15 MRPS16 MRPS18C
MRPS2 MRPS21 MRPS23 MRPS24 MRPS25 MRPS26 MRPS27 MRPS28 MRPS31 MRPS33 MRPS34 MRPS35 MRPS5 MRPS7 MRRF MRS2 MRTFA MRTFB MRTO4 MSANTD3 MSH2 MSH4 MSH6 MSL1 MSL2
MSN MSRA MSRB1 MST1 MST1P2 MSTO1 MSTO2P MT1X MT2A MTAP MTARC2 MTBP MTCH1 MTCH2 MTCP1 MTERF1 MTERF3 MTERF4 MTF1 MTF2 MTFMT MTFP1 MTFR1 MTFR2 MTG1
MTG2 MTHFD1 MTHFD1L MTHFD2 MTHFR MTHFS MTIF2 MTIF3 MTMR10 MTMR14 MTMR4 MTMR9 MTMR9LP MTNAP1 MTO1 MTPAP MTR MTRES1 MTREX MTRF1 MTRF1L MTRFR MTRR MTTP MTUS1
MTX1 MUC1 MUC2 MUS81 MUTYH MVD MVK MVP MXD1 MXD3 MXD4 MXI1 MXRA7 MYADM MYBBP1A MYBL1 MYBL2 MYC MYCBPAP MYD88 MYDGF MYEOV MYG1 MYH10 MYH7B
MYH9 MYL12A MYL12B MYL6 MYL6B MYLK-AS1 MYNN MYO10 MYO18A MYO19 MYO1B MYO1C MYO1E MYO9A MYO9B MYOCD MYOF MYOZ3 MYPOP MZB1 MZF1 MZT2A MZT2B N4BP2 NAA15
NAA20 NAA25 NAA38 NAA40 NAA80 NAB1 NAB2 NABP1 NABP2 NACA NACC1 NACC2 NADK2 NADSYN1 NAF1 NAGK NAGLU NAGPA NAIF1 NAMPT NANP NANS NAP1L1 NAP1L4 NAPA
NAPB NARF NARS1 NARS2 NASP NAT10 NAT14 NAT9 NATD1 NAXE NBAS NBEAL1 NBN NBPF1 NBPF15 NBR1 NBR2 NCAPD2 NCAPD3 NCAPG NCAPG2 NCAPH2 NCBP1 NCBP2 NCBP3
NCDN NCEH1 NCK1 NCKAP1 NCKAP5L NCLN NCOA3 NCOA4 NCOA5 NCOA6 NCOA7 NCOR1 NCOR2 NCSTN NDC1 NDC80 NDE1 NDEL1 NDOR1 NDRG1 NDST2 NDUFA1 NDUFA11 NDUFA12 NDUFA2
NDUFA3 NDUFA5 NDUFA6 NDUFA7 NDUFA8 NDUFA9 NDUFAB1 NDUFAF1 NDUFAF2 NDUFAF3 NDUFAF5 NDUFAF6 NDUFAF7 NDUFAF8 NDUFB1 NDUFB10 NDUFB11 NDUFB2 NDUFB3 NDUFB5 NDUFB6 NDUFB7 NDUFB9 NDUFC1 NDUFC2
NDUFC2-KCTD14 NDUFS1 NDUFS3 NDUFS4 NDUFS5 NDUFS6 NDUFS7 NDUFV1 NEAT1 NECAP1 NECAP2 NECTIN2 NEDD1 NEDD8 NEDD8-MDP1 NEIL1 NEIL2 NEIL3 NEK1 NEK10 NEK11 NEK2 NEK4 NEK6 NEK7
NEK8 NEK9 NELFA NELFB NEMF NEMP1 NET1 NEU1 NEURL2 NEURL4 NF1 NFAT5 NFATC2 NFE2L1 NFE2L2 NFIA NFIC NFKB1 NFKB2 NFKBIA NFKBIB NFKBID NFKBIL1 NFS1 NFU1
NFX1 NFXL1 NFYB NGLY1 NGRN NHEJ1 NHERF1 NHERF2 NHLRC2 NHP2 NIBAN2 NICN1 NIF3L1 NIFK NINL NIP7 NIPA1 NIPA2 NIPAL3 NIPBL NIPSNAP3A NIT1 NKAP NKAPD1 NKAPP1
NKIRAS1 NKIRAS2 NKRF NKTR NKX2-5 NLE1 NLK NLN NLRX1 NMD3 NME1 NME1-NME2 NME2 NME3 NME4 NME7 NMNAT1 NMRAL1 NMRAL2P NMT1 NMT2 NNMT NOA1 NOAZFP NOB1
NOC2L NOC3L NOC4L NOCT NOD1 NOL10 NOL11 NOL12 NOL3 NOL6 NOL7 NOL8 NOL9 NOLC1 NOM1 NONO NOP10 NOP14 NOP16 NOP2 NOP53 NOP56 NOP58 NOP9 NOPCHAP1
NOSIP NOTCH1 NOTCH2 NOTCH2NLA NOVA2 NOXA1 NPAS4 NPAT NPC1 NPDC1 NPEPPS NPHP3 NPHP3-ACAD11 NPHP3-AS1 NPHP4 NPLOC4 NPM1 NPM3 NPRL2 NPRL3 NPTN NPY4R NQO1 NR0B1 NR1D1
NR1D2 NR1H2 NR1H3 NR2C1 NR2C2 NR2F1 NR2F2 NR4A2 NR4A3 NR5A2 NR6A1 NRARP NRAS NRBF2 NRBP1 NRCAM NRF1 NRG2 NRP1 NRP2 NRSN2 NSA2 NSD3 NSFL1C NSL1
NSMCE2 NSMCE4A NSRP1 NSUN2 NSUN3 NSUN4 NSUN5 NSUN5P1 NSUN5P2 NSUN6 NT5C NT5C2 NT5C3A NT5C3B NT5DC2 NT5DC3 NT5M NTAN1 NTAQ1 NTHL1 NTMT1 NTN4 NTSR2 NUAK2 NUBP1
NUBP2 NUCB1 NUCB2 NUCKS1 NUCLEOLIN NUDC NUDCD1 NUDCD2 NUDCD3 NUDT1 NUDT13 NUDT15 NUDT18 NUDT19 NUDT2 NUDT21 NUDT3 NUDT4 NUDT4B NUDT5 NUDT6 NUDT8 NUDT9 NUF2 NUFIP1
NUFIP2 NUMA1 NUMB NUMBL NUP107 NUP133 NUP153 NUP155 NUP160 NUP188 NUP205 NUP214 NUP35 NUP37 NUP42 NUP43 NUP50 NUP54 NUP62 NUP85 NUP88 NUP93 NUP98 NUS1 NUSAP1
NUTF2 NVL NXF1 NXNL2 NXT1 NXT2 OAS3 OAT OAZ1 OAZ2 OBI1 ODAD1 ODAD3 ODAD4 ODC1 ODF2 ODR4 OFD1 OGA OGDH OGFOD1 OGFOD2 OGFOD3 OGG1 OGT
OIP5 OLA1 OLFML2A OLMALINC OPA1 OPA3 OPN3 OPTN ORAI1 ORAI3 ORC1 ORC2 ORC3 ORC4 ORC5 ORC6 ORMDL1 ORMDL2 ORMDL3 OS9 OSBPL10 OSBPL2 OSBPL3 OSBPL7 OSBPL8
OSCAR OSCP1 OSER1 OSGEP OSGEPL1 OSGIN1 OSGIN2 OSMR OSR1 OSR2 OST4 OSTC OTUB1 OTUD5 OTUD7B OTULIN OVCA2 OXA1L OXLD1 OXNAD1 OXSM OXSR1 P2RX4 P2RX5 P2RX5-TAX1BP3
P2RY11 P2RY2 P3H1 P3H4 P4HA1 P4HB P4HTM PA2G4 PA2G4P4 PAAF1 PABIR1 PABIR3 PABPC1 PABPC1L PABPC4 PABPN1 PACRGL PACS2 PACSIN2 PAF1 PAFAH1B1 PAFAH1B2 PAFAH1B3 PAFAH2 PAGR1
PAICS PAIP2 PAIP2B PAK1IP1 PAK4 PALB2 PALS1 PAM16 PAN2 PANK1 PANK2 PANK3 PAPOLA PAPOLG PAPPA PAQR4 PARD6A PARD6B PARG PARK7 PARL PARN PARP1 PARP16 PARP2
PARP3 PARP4 PARP6 PARPBP PARS2 PASK PAWR PAXBP1 PAXBP1-AS1 PAXX PBK PBLD PBRM1 PBX1 PBX3 PBXIP1 PC PCBD1 PCBD2 PCBP1 PCBP1-AS1 PCBP2 PCCA PCDH1 PCDH9
PCDHA4 PCED1A PCF11 PCGF1 PCGF2 PCID2 PCIF1 PCLAF PCM1 PCMT1 PCMTD1 PCNA PCNA-AS1 PCNP PCNT PCNX3 PCNX4 PCOLCE2 PCOTH PCSK4 PCSK7 PCTP PCYOX1 PCYT1A PCYT2
PDAP1 PDCD10 PDCD11 PDCD2 PDCD2L PDCD4 PDCD5 PDCD6 PDCD6IP PDCD7 PDCL PDCL3 PDE12 PDE4A PDE4DIP PDE6D PDE7A PDE7B PDE8A PDF PDGFD PDGFRL PDHX PDIA4 PDIA6
PDIK1L PDK1 PDK2 PDLIM5 PDLIM7 PDP2 PDPR PDRG1 PDS5A PDSS2 PDXDC1 PDXDC2P-NPIPB14P PDZD11 PDZD7 PDZD8 PEA15 PEAK1 PEAR1 PEBP1 PECR PEF1 PEG10 PELP1 PEMT PEPD
PER1 PER2 PES1 PET100 PET117 PEX1 PEX11A PEX11B PEX12 PEX13 PEX16 PEX19 PEX3 PEX39 PEX5 PFAS PFDN2 PFDN4 PFDN5 PFKFB2 PFKM PFKP PFN1 PFN2 PFN3
PFN4 PGAM5 PGAP2 PGAP3 PGBD2 PGBD4 PGD PGGT1B PGK1 PGLS PGM1 PGM2L1 PGP PGS1 PHAF1 PHAX PHB1 PHB2 PHC1 PHC3 PHF1 PHF12 PHF14 PHF19 PHF20
PHF21A PHF23 PHF5A PHIP PHKA1 PHKG2 PHLDA1 PHLDA2 PHLDB3 PHOSPHO2 PHOSPHO2-KLHL23 PHPT1 PHRF1 PHTF2 PHYH PI4K2A PI4KA PIAS1 PIAS3 PIAS4 PIBF1 PIERCE1 PIF1 PIGA PIGB
PIGC PIGF PIGG PIGH PIGK PIGL PIGM PIGO PIGS PIGT PIGU PIGW PIH1D1 PIH1D2 PIK3C3 PIK3CA PIK3R1 PIKFYVE PILRB PIM1 PIM3 PIMREG PINX1 PIP4K2B PIP4K2C
PIP4P1 PIP5K1A PIP5KL1 PITPNB PITPNC1 PITPNM1 PITRM1 PITX1 PJA2 PJVK PKD1 PKIB PKIG PKM PKMYT1 PKN3 PKNOX1 PKP4 PLA2G15 PLA2G4C PLA2R1 PLAA PLAAT3 PLAG1 PLAU
PLAUR PLBD2 PLCB4 PLCD3 PLCG2 PLCL1 PLCXD2 PLD1 PLD3 PLD6 PLEC PLEKHA7 PLEKHA8 PLEKHA8P1 PLEKHB2 PLEKHG2 PLEKHG4 PLEKHH3 PLEKHJ1 PLEKHM1P1 PLEKHM3 PLEKHO2 PLGRKT PLK1 PLK2
PLK3 PLK4 PLOD2 PLOD3 PLP2 PLPP1 PLPP3 PLPP5 PLPP6 PLS1 PLS3 PLSCR1 PLSCR3 PMAIP1 PMEL PMEPA1 PMF1 PMF1-BGLAP PMM2 PMPCA PMPCB PMS1 PMS2 PMS2P1 PMS2P2
PMS2P3 PMS2P4 PMS2P5 PMVK PNISR PNKD PNKP PNMA1 PNMT PNN PNO1 PNP PNPLA2 PNPLA6 PNPLA7 PNPLA8 PNPO PNPT1 PNRC1 PNRC2 POC1A POC1B POC1B-GALNT4 POC5 POFUT3
POFUT4 POGZ POLA1 POLA2 POLB POLD1 POLD2 POLD3 POLD4 POLDIP2 POLDIP3 POLE POLE3 POLE4 POLG POLG2 POLH POLI POLK POLL POLM POLQ POLR1A POLR1B POLR1C
POLR1E POLR1F POLR1G POLR1H POLR2A POLR2B POLR2C POLR2D POLR2E POLR2F POLR2H POLR2I POLR2J POLR2J2 POLR2J3 POLR2J4 POLR2K POLR2L POLR2M POLR3A POLR3B POLR3C POLR3D POLR3E POLR3F
POLR3G POLR3H POLR3K POLRMT POM121 POM121C POM121L2 POMP POMT1 POMT2 POMZP3 PON2 PON3 POP4 POP5 POP7 POR POT1 POU2F1 POU2F2 POU6F1 PPA1 PPARG PPAT PPCDC
PPCS PPFIA3 PPFIBP1 PPHLN1 PPIA PPIB PPIC PPID PPIEL PPIG PPIH PPIL1 PPIL2 PPIL3 PPIL4 PPIL6 PPM1B PPM1D PPM1G PPM1H PPM1L PPM1N PPME1 PPOX PPP1CB
PPP1CC PPP1R12A PPP1R12B PPP1R12C PPP1R13L PPP1R14A PPP1R14B PPP1R15A PPP1R15B PPP1R21 PPP1R26 PPP1R27 PPP1R35 PPP1R37 PPP1R3C PPP1R3D PPP1R3E PPP1R3F PPP1R42 PPP1R7 PPP1R8 PPP1R9B PPP2CA PPP2R1A PPP2R3B
PPP2R3C PPP2R5A PPP2R5B PPP2R5C PPP2R5E PPP3CA PPP3CA-DT PPP3CB PPP3CC PPP3R1 PPP4C PPP4R3A PPP4R3B PPP5C PPP6R1 PPP6R3 PPRC1 PPTC7 PPWD1 PQBP1 PRADC1 PRC1 PRCC PRCP PRDM1
PRDX1 PRDX3 PRDX4 PRDX5 PRDX6 PREB PRECSIT PREPL PRH1-PRR4 PRICKLE2 PRICKLE4 PRIM1 PRIMPOL PRKAA1 PRKAB1 PRKAB2 PRKAG1 PRKAG2 PRKAR1A PRKAR1B PRKCA PRKCE PRKCI PRKCSH PRKDC
PRKRA PRKRIP1 PRMT1 PRMT2 PRMT2IP PRMT3 PRMT5 PRMT7 PRMT9 PRNP PROCA1 PRORP PRORSD1P PROSER3 PRPF18 PRPF19 PRPF3 PRPF31 PRPF38A PRPF4 PRPF40A PRPF40B PRPF6 PRPF8 PRPS1
PRPSAP1 PRPSAP2 PRR11 PRR12 PRR13 PRR19 PRR29 PRR7 PRRC1 PRRG2 PRRT2 PRSS23 PRSS27 PRTG PRXL2A PSAP PSAT1 PSCA PSD PSD3 PSENEN PSMA2 PSMA3 PSMA3-AS1 PSMA4
PSMA6 PSMA7 PSMB1 PSMB10 PSMB2 PSMB3 PSMB4 PSMB5 PSMB6 PSMB7 PSMC1 PSMC2 PSMC3 PSMC3IP PSMC4 PSMC5 PSMC6 PSMD1 PSMD10 PSMD11 PSMD12 PSMD13 PSMD14 PSMD3 PSMD4
PSMD5 PSMD7 PSMD8 PSMD9 PSME2 PSME3 PSME3IP1 PSMG1 PSMG3 PSMG4 PSPC1 PSPH PSRC1 PSTK PTBP3 PTCD1 PTCD2 PTCD3 PTDSS1 PTDSS2 PTEN PTGER4 PTGES2 PTGES3 PTGR1
PTGR2 PTGS2 PTK2 PTK2B PTK6 PTMA PTMS PTOV1 PTP4A1 PTP4A2 PTPA PTPN1 PTPN11 PTPN12 PTPN13 PTPN14 PTPN2 PTPN23 PTPN4 PTPN6 PTPN9 PTPRH PTPRK PTPRS PTRH1
PTRH2 PTRHD1 PUF60 PUM3 PURA PURB PURG PUS1 PUS10 PUS7 PUS7L PUSL1 PVR PVRIG PVT1 PWP1 PWP2 PWWP2A PXMP2 PXMP4 PXN PYCR1 PYCR2 PYCR3 PYGB
PYGL PYGM PYGO2 PYM1 PYROXD1 QARS QNG1 QPCTL QRICH1 QSER1 QSOX1 QSOX2 QTGAL QTRT1 QTRT2 R3HCC1 R3HCC1L R3HDM1 RAB10 RAB11A RAB11FIP1 RAB11FIP2 RAB11FIP3 RAB13 RAB14
RAB18 RAB1A RAB1B RAB21 RAB26 RAB27A RAB2A RAB2B RAB30 RAB33B RAB34 RAB35 RAB36 RAB37 RAB3GAP1 RAB3GAP2 RAB40C RAB4B RAB4B-EGLN2 RAB5A RAB5B RAB5C RAB5IF RAB6A RABAC1
RABEPK RABGEF1 RABGGTA RABGGTB RABIF RABL2A RABL2B RABL3 RABL6 RAC3 RACGAP1 RACK1 RAD1 RAD17 RAD18 RAD23A RAD23B RAD50 RAD51 RAD51AP1 RAD51B RAD51C RAD51D RAD51L3-RFFL RAD52
RAD54B RAD54L RAD9A RAD9B RAF1 RAI1 RALB RALGAPB RALGDS RALY RAMAC RAN RANBP1 RANBP10 RANBP2 RANBP6 RANGAP1 RANGRF RAP1B RAP2A RAP2B RAP2C RAPGEF1 RAPGEF3 RAPGEF6
RARA RARB RARS1 RARS2 RASA1 RASA4CP RASAL2 RASGRP2 RASIP1 RASSF3 RASSF4 RASSF6 RASSF7 RB1CC1 RBAK RBAK-RBAKDN RBBP4 RBBP5 RBBP6 RBBP9 RBCK1 RBFA RBKS RBL1 RBL2
